Hypotriglyceridemia
Homo sapiens, DisGeNET, all sources

UMLS: C0542037
Class: Disease or Syndrome

Score 0.1 to 0.3 (5):
APOC3, ANGPTL3, CETP, SAR1B, NGLY1

Score below 0.1, mostly text-mined (4):
- LPL (lipoprotein lipase)
- XBP1 (X-box binding protein 1)
- ANGPTL4 (angiopoietin like 4)
- APOA5 (apolipoprotein A5)
